pyrimidine-specific mismatch base pair DNA N-glycosylase activity (GO:0008263)
Homo sapiens, miEAA, GO Annotations indirect mature

microRNAs (75):
hsa-miR-6505-3p, hsa-miR-125b-5p, hsa-miR-6770-5p, hsa-miR-4662a-3p, hsa-miR-15b-5p, hsa-miR-183-5p, hsa-miR-4763-3p, hsa-miR-922, hsa-miR-146a-5p, hsa-miR-424-5p, hsa-miR-6838-5p, hsa-miR-493-5p, hsa-miR-4752, hsa-miR-500a-5p, hsa-miR-182-5p, hsa-miR-4422, hsa-miR-6888-5p, hsa-miR-19b-3p, hsa-miR-16-5p, hsa-miR-617, hsa-miR-5703, hsa-miR-4516, hsa-miR-196a-5p, hsa-miR-499b-5p, hsa-miR-1226-3p,
hsa-miR-29a-3p, hsa-miR-215-5p, hsa-miR-19a-3p, hsa-miR-4771, hsa-miR-192-5p, hsa-miR-1909-3p, hsa-miR-3927-3p, hsa-miR-3148, hsa-miR-196b-5p, hsa-miR-6833-5p, hsa-miR-3646, hsa-miR-4693-3p, hsa-miR-651-3p, hsa-miR-7153-5p, hsa-miR-15a-5p, hsa-miR-4650-3p, hsa-miR-298, hsa-miR-1252-3p, hsa-miR-634, hsa-miR-26a-5p, hsa-miR-3175, hsa-miR-146b-5p, hsa-miR-3166, hsa-miR-1252-5p, hsa-miR-4712-3p,
hsa-miR-6831-5p, hsa-miR-6878-5p, hsa-miR-6722-3p, hsa-miR-4289, hsa-miR-765, hsa-miR-486-5p, hsa-miR-1273h-3p, hsa-miR-486-3p, hsa-miR-29c-3p, hsa-miR-4779, hsa-miR-1207-5p, hsa-miR-3671, hsa-miR-6825-5p, hsa-miR-497-5p, hsa-miR-7106-5p, hsa-miR-4434, hsa-miR-125a-5p, hsa-miR-6721-5p, hsa-miR-96-5p, hsa-miR-1271-5p, hsa-miR-4530, hsa-miR-29b-3p, hsa-miR-6835-3p, hsa-miR-3190-3p, hsa-miR-195-5p
